Tumor-infiltrating CD8 T cell, Breast, Breast Cancer
Mus musculus, CellMarker 2.0

Papers: TAM were identified by F4/80+LY6G–LY6C–CD11b+CD45+ live gating. Tumor-infiltrating CD8 T cells were identified as live CD45+CD11b–CD8+CD4–. CD4 T cells were identified as live CD45+CD11b–CD8–CD4+, and NK cells were identified as live CD45+CD11b–CD8–CD4–CD49b+. JCI insight 2022 (PMID 35167491)
Tissue: Breast
Condition: Breast Cancer

Marker genes (2):
- CD8: experiment (PMID 35167491)
- Ptprc (protein tyrosine phosphatase receptor type C): experiment (PMID 35167491)
